Organism: Homo sapiens
Source: LncTarD

Positively regulated targets (2):
- EIF4B (eukaryotic translation initiation factor 4B): Hepatocellular carcinoma, interact with protein, cancer progression(+);apoptosis process(-); PMID 31875526
- ephrin A1: Gastric cancer, sponge, cell invasion(+);cell metastasis(+); PMID 32712234

Regulator (lncRNA or gene): EFNA1 (ephrin A1)
